# X-linked retinitis pigmentosa and sinorespiratory infections

Organism: Rattus norvegicus
Source: Alliance of Genome Resources disease annotations
Evidence codes: IEA electronic annotation

A syndrome characterized by retinitis pigmentosa and recurrent respiratory infections with nasal ciliary abnormalities and hearing loss in some patients that has material basis in mutation in the RPGR gene on chromosome Xp11.4.

Associated genes (1):
- Rpgr (retinitis pigmentosa GTPase regulator): implicated via orthology, IEA based on RPGR (Hsa)

Identifier: DOID:0112124
Synonyms: primary ciliary dyskinesia-retinitis pigmentosa syndrome; RPSRDF; X-linked retinitis pigmentosa and sinorespiratory infections, with or without deafness
Parent terms: is a X-linked monogenic disease; is a retinitis pigmentosa; is a syndrome; is a Respiratory Tract Infections; is a Deafness
